Kunjin virus (STRAIN MRM61C): curated Gene Ontology annotations
Source: UniProt-GOA
Evidence codes: EXP inferred from experiment; IDA direct assay; ISS sequence or structural similarity

extracellular region (cellular component, GO:0005576)
- P14335 (Genome polyprotein): located in, ISS

host cell cytoplasm (cellular component, GO:0030430)
- P14335: located in, EXP PMID:29582535; located in, ISS

host cell endoplasmic reticulum membrane (cellular component, GO:0044167)
- P14335: located in, EXP PMID:9636360; located in, ISS

host cell nucleus (cellular component, GO:0042025)
- P14335: located in, EXP PMID:29582535; located in, ISS

virion membrane (cellular component, GO:0055036)
- P14335: located in, EXP PMID:17376919; located in, ISS

ATP hydrolysis activity (molecular function, GO:0016887)
- P14335: enables, EXP PMID:17658551

symbiont-mediated suppression of host JAK-STAT cascade via inhibition of STAT1 activity (biological process, GO:0039563)
- P14335: involved in, IDA PMID:20106931

symbiont-mediated suppression of host JAK-STAT cascade via inhibition of STAT2 activity (biological process, GO:0039564)
- P14335: involved in, IDA PMID:15650219

symbiont-mediated suppression of host type I interferon-mediated signaling pathway (biological process, GO:0039502)
- P14335: involved in, IDA PMID:15650219; involved in, IDA PMID:20106931
